GOBP_RESPONSE_TO_CAMP
Homo sapiens, MSigDB 2026.2.Hs, GO biological process

response to cAMP

Exact source: GO:0051591

Members (82):
ZFP36L1, PNPT1, PDE2A, HCN3, PER1, AKAP7, GATA1, DUSP1, AQP1, RAP1BL, IGFBP5, INPP5K, DUOX2, SREBF1, AHR, CRTC1, RAPGEF3, AREG, WT1, DGKQ, OXT, GOT1, HCN4, PKLR, SLC6A3,
CARM1, CITED1, AQP8, GUCD1, NDUFS4, AQP9, AANAT, DMTN, RAP1B, RAPGEF1, PKD2, CRTC2, COL1A1, CRTC3, FBP1, HCN2, SLC8A3, HCN1, KCNE1, SRD5A1, TIFAB, TOP1, EEF2K, ITPR2, STC1,
RAP1A, AKAP6, MMP19, ATP5PO, FOS, KCNQ1, PENK, RAPGEF2, BSG, CDO1, CPS1, CFTR, CNGA3, PDE4D, TAT, ASS1, HMGCS2, DUOX1, VGF, REN, ALAS1, AKAP9, SLC26A6, BIRC2, APP,
INHBB, FOSB, CRHBP, SLC26A3, SLC5A5, TYR, SCX
